Organism: Homo sapiens
Source: Enrichr library Jensen TISSUES (part 5 of 5)
Set type: genes or proteins expressed in a tissue or cell type
Resource: http://tissues.jensenlab.org/

Genes, continued:
SPOCK3, SPON2, SPOP, SPOPL, SPOUT1, SPP1, SPPL2A, SPPL3, SPR, SPRED1, SPRED2, SPRING1, SPRTN, SPRY1, SPRY2, SPRY4, SPRYD3, SPRYD4, SPRYD7, SPSB1, SPSB3, SPTAN1, SPTBN1, SPTBN2, SPTBN4,
SPTLC1, SPTLC2, SPTLC3, SPTSSA, SPTY2D1, SPX, SQLE, SQOR, SQSTM1, SRA1, SRARP, SRBD1, SRC, SRCAP, SRCIN1, SRD5A1, SRD5A3, SREBF1, SREBF2, SREK1, SREK1IP1, SRF, SRFBP1, SRGAP1, SRGAP2,
SRGAP3, SRGN, SRI, SRL, SRM, SRP14, SRP19, SRP54, SRP68, SRP72, SRPK1, SRPK2, SRPK3, SRPRA, SRPRB, SRPX, SRPX2, SRR, SRRD, SRRM1, SRRM2, SRRM3, SRRT, SRSF1, SRSF10,
SRSF11, SRSF12, SRSF2, SRSF3, SRSF4, SRSF5, SRSF6, SRSF7, SRSF9, SRXN1, SS18, SS18L1, SS18L2, SSB, SSBP1, SSBP2, SSBP3, SSBP4, SSC5D, SSH1, SSH2, SSH3, SSNA1, SSPN, SSR1,
SSR2, SSR3, SSR4, SSRP1, SSU72, SSX2IP, ST13, ST14, ST18, ST20, ST3GAL1, ST3GAL2, ST3GAL3, ST3GAL4, ST3GAL5, ST3GAL6, ST6GAL1, ST6GAL2, ST6GALNAC1, ST6GALNAC2, ST6GALNAC3, ST6GALNAC4, ST6GALNAC6, ST7, ST7L,
ST8SIA1, ST8SIA4, STAB1, STAC2, STAG1, STAG2, STAG3, STAM, STAM2, STAMBP, STAMBPL1, STAP2, STARD10, STARD13, STARD3, STARD3NL, STARD4, STARD5, STARD7, STARD8, STARD9, STAT1, STAT2, STAT3, STAT4,
STAT5A, STAT5B, STAT6, STAU1, STAU2, STBD1, STC1, STC2, STEAP1, STEAP2, STEAP3, STEAP4, STEEP1, STIL, STIM1, STIM2, STIMATE-MUSTN1, STING1, STIP1, STK10, STK11, STK11IP, STK16, STK17A, STK17B,
STK25, STK26, STK3, STK32B, STK32C, STK33, STK35, STK36, STK38, STK38L, STK39, STK4, STK40, STMN1, STMN3, STN1, STOM, STOML1, STOML2, STON1, STOX1, STOX2, STPG1, STRA13, STRA6,
STRADB, STRAP, STRBP, STRIP1, STRIP2, STRN, STRN3, STRN4, STS, STT3A, STT3B, STUB1, STUM, STX10, STX12, STX16, STX17, STX18, STX1A, STX1B, STX2, STX3, STX4, STX5, STX6,
STX7, STX8, STXBP1, STXBP2, STXBP3, STXBP4, STXBP5, STXBP6, STYX, STYXL1, SUB1, SUCLA2, SUCLG1, SUCLG2, SUCO, SUDS3, SUFU, SUGCT, SUGP1, SUGP2, SUGT1, SULF1, SULF2, SULT1A1, SULT1A4,
SULT1C4, SUMF1, SUMF2, SUMO1, SUMO2, SUMO3, SUN1, SUN2, SUOX, SUPT16H, SUPT20H, SUPT3H, SUPT4H1, SUPT5H, SUPT6H, SUPT7L, SUPV3L1, SURF1, SURF2, SURF4, SURF6, SUSD1, SUSD2, SUSD3, SUSD5,
SUSD6, SUV39H1, SUV39H2, SUZ12, SV2A, SVBP, SVEP1, SVIL, SVIP, SWAP70, SWI5, SWSAP1, SWT1, SYAP1, SYBU, SYCP2, SYDE1, SYDE2, SYF2, SYK, SYMPK, SYN3, SYNC, SYNCRIP, SYNDIG1,
SYNE1, SYNE2, SYNGR1, SYNGR2, SYNJ1, SYNJ2, SYNJ2BP, SYNM, SYNPO, SYNPO2, SYNRG, SYPL1, SYPL2, SYS1, SYT1, SYT11, SYT15, SYT17, SYT7, SYT9, SYTL1, SYTL2, SYTL3, SYTL4, SYTL5,
SYVN1, SZRD1, SZT2, TAB1, TAB2, TAB3, TACC1, TACC2, TACC3, TACO1, TACR1, TACR2, TACSTD2, TADA1, TADA2A, TADA2B, TADA3, TAF1, TAF10, TAF11, TAF12, TAF13, TAF15, TAF1A, TAF1B,
TAF1C, TAF1D, TAF2, TAF3, TAF4, TAF4B, TAF5, TAF5L, TAF6, TAF6L, TAF7, TAF8, TAF9B, TAFA5, TAFAZZIN, TAGAP, TAGLN, TAGLN2, TAL1, TALDO1, TAMALIN, TAMM41, TANC1, TANC2, TANGO2,
TANGO6, TANK, TAOK1, TAOK2, TAOK3, TAPBPL, TAPT1, TARBP1, TARBP2, TARDBP, TARS1, TARS2, TARS3, TAS2R14, TASOR, TASOR2, TASP1, TATDN1, TATDN2, TATDN3, TAX1BP1, TAX1BP3, TBC1D1, TBC1D10B, TBC1D10C,
TBC1D12, TBC1D13, TBC1D14, TBC1D15, TBC1D16, TBC1D17, TBC1D19, TBC1D2, TBC1D20, TBC1D22A, TBC1D22B, TBC1D23, TBC1D24, TBC1D25, TBC1D2B, TBC1D3, TBC1D30, TBC1D31, TBC1D32, TBC1D3C, TBC1D3F, TBC1D3H, TBC1D4, TBC1D5, TBC1D7,
TBC1D8, TBC1D8B, TBC1D9, TBC1D9B, TBCA, TBCB, TBCC, TBCCD1, TBCD, TBCE, TBCEL, TBCK, TBK1, TBKBP1, TBL1X, TBL1XR1, TBL2, TBL3, TBP, TBPL1, TBX19, TBX2, TBX3, TBXA2R, TBXAS1,
TC2N, TCAF1, TCAIM, TCEA1, TCEA2, TCEA3, TCEAL1, TCEAL2, TCEAL3, TCEAL4, TCEAL5, TCEAL6, TCEAL7, TCEAL8, TCEAL9, TCEANC, TCEANC2, TCERG1, TCF12, TCF19, TCF20, TCF21, TCF23, TCF25, TCF3,
TCF4, TCF7, TCF7L1, TCF7L2, TCFL5, TCHP, TCIM, TCIRG1, TCN1, TCN2, TCOF1, TCP1, TCP11L1, TCP11L2, TCTA, TCTN1, TCTN2, TCTN3, TDG, TDP1, TDP2, TDRD3, TDRD7, TDRKH, TDRP,
TEAD1, TEAD2, TEAD3, TEAD4, TEC, TECPR1, TECPR2, TECR, TEDC1, TEF, TEFM, TEK, TEKT4, TEKTIP1, TELO2, TEN1, TENM3, TENM4, TENT2, TENT4A, TENT4B, TENT5A, TENT5B, TENT5C, TEP1,
TEPSIN, TERF1, TERF2, TERF2IP, TES, TESC, TESK1, TESK2, TESPA1, TET2, TET3, TEX10, TEX15, TEX2, TEX261, TEX264, TEX30, TEX9, TFAM, TFAP2C, TFAP4, TFB1M, TFB2M, TFCP2, TFDP1,
TFDP2, TFE3, TFEB, TFF3, TFG, TFIP11, TFPI, TFPI2, TFPT, TFRC, TG, TGDS, TGFB1, TGFB1I1, TGFB2, TGFB3, TGFBI, TGFBR1, TGFBR2, TGFBR3, TGFBRAP1, TGIF1, TGIF2, TGM1, TGM2,
TGOLN2, TGS1, THADA, THAP1, THAP10, THAP11, THAP12, THAP2, THAP3, THAP4, THAP5, THAP6, THAP7, THAP8, THAP9, THBD, THBS1, THBS2, THBS3, THBS4, THEM4, THEM6, THEMIS2, THG1L, THNSL1,
THNSL2, THOC1, THOC2, THOC3, THOC5, THOC6, THOC7, THOP1, THPO, THRA, THRAP3, THRB, THSD1, THSD4, THSD7A, THUMPD1, THUMPD2, THUMPD3, THY1, THYN1, TIA1, TIAL1, TIAM1, TIAM2, TICAM1,
TICAM2, TIE1, TIFA, TIGAR, TIGD1, TIGD2, TIGD5, TIGD6, TIGD7, TIMCC, TIMELESS, TIMM10, TIMM10B, TIMM13, TIMM17A, TIMM17B, TIMM21, TIMM22, TIMM23B, TIMM29, TIMM44, TIMM50, TIMM8A, TIMM8B, TIMM9,
TIMMDC1, TIMP1, TIMP2, TIMP3, TINAGL1, TINF2, TIPARP, TIPE1, TIPE2, TIPE3, TIPIN, TIPRL, TIRAP, TJAP1, TJP1, TJP2, TJP3, TK1, TK2, TKFC, TKT, TLCD1, TLCD3A, TLCD4, TLCD5,
TLE1, TLE2, TLE3, TLE4, TLE5, TLE6, TLK1, TLK2, TLL1, TLN1, TLN2, TLNRD1, TLR1, TLR2, TLR3, TLR4, TLR5, TM2D1, TM2D2, TM2D3, TM4SF1, TM4SF18, TM6SF1, TM7SF2, TM7SF3,
TM9SF1, TM9SF2, TM9SF3, TM9SF4, TMA16, TMA7, TMBIM1, TMBIM4, TMBIM6, TMC1, TMC4, TMC5, TMC6, TMC8, TMCC1, TMCC2, TMCC3, TMCO1, TMCO4, TMCO6, TMED1, TMED10, TMED2, TMED3, TMED4,
TMED5, TMED8, TMED9, TMEM100, TMEM101, TMEM106A, TMEM106B, TMEM106C, TMEM107, TMEM108, TMEM109, TMEM11, TMEM115, TMEM116, TMEM117, TMEM119, TMEM120B, TMEM123, TMEM126A, TMEM126B, TMEM127, TMEM128, TMEM129, TMEM131, TMEM131L,
TMEM132A, TMEM132C, TMEM134, TMEM135, TMEM138, TMEM139, TMEM140, TMEM141, TMEM143, TMEM144, TMEM147, TMEM14A, TMEM14B, TMEM14C, TMEM150A, TMEM150C, TMEM160, TMEM161A, TMEM161B, TMEM164, TMEM165, TMEM167A, TMEM167B, TMEM168, TMEM17,
TMEM170A, TMEM170B, TMEM175, TMEM176A, TMEM176B, TMEM177, TMEM178A, TMEM179B, TMEM18, TMEM181, TMEM183A, TMEM184A, TMEM184B, TMEM184C, TMEM185A, TMEM186, TMEM187, TMEM192, TMEM198, TMEM200A, TMEM201, TMEM203, TMEM204, TMEM205, TMEM208,
TMEM209, TMEM214, TMEM215, TMEM216, TMEM218, TMEM219, TMEM220, TMEM222, TMEM223, TMEM229B, TMEM230, TMEM231, TMEM234, TMEM237, TMEM240, TMEM242, TMEM243, TMEM245, TMEM248, TMEM25, TMEM252, TMEM254, TMEM255B, TMEM256, TMEM258,
TMEM259, TMEM26, TMEM260, TMEM263, TMEM267, TMEM268, TMEM273, TMEM33, TMEM35A, TMEM35B, TMEM37, TMEM38B, TMEM39A, TMEM39B, TMEM41A, TMEM41B, TMEM42, TMEM43, TMEM44, TMEM45A, TMEM47, TMEM50A, TMEM50B, TMEM51, TMEM53,
TMEM54, TMEM59, TMEM59L, TMEM60, TMEM62, TMEM63A, TMEM63B, TMEM64, TMEM65, TMEM67, TMEM68, TMEM69, TMEM70, TMEM71, TMEM79, TMEM80, TMEM86A, TMEM86B, TMEM87A, TMEM87B, TMEM88, TMEM8B, TMEM9, TMEM92, TMEM94,
TMEM97, TMEM98, TMEM9B, TMF1, TMLHE, TMOD1, TMOD2, TMOD3, TMPO, TMPRSS4, TMSB10, TMSB15A, TMSB4X, TMT1A, TMTC1, TMTC2, TMTC3, TMTC4, TMUB1, TMUB2, TMX1, TMX2, TMX3, TMX4, TNC,
TNFAIP1, TNFAIP2, TNFAIP3, TNFAIP6, TNFAIP8, TNFRSF10A, TNFRSF10B, TNFRSF10D, TNFRSF11B, TNFRSF12A, TNFRSF14, TNFRSF19, TNFRSF1A, TNFRSF1B, TNFRSF21, TNFRSF25, TNFSF10, TNFSF12, TNFSF13, TNFSF13B, TNIK, TNIP1, TNIP2, TNK1, TNK2,
TNKS, TNKS2, TNNC1, TNNT1, TNNT2, TNNT3, TNPO1, TNPO2, TNPO3, TNRC18, TNRC6A, TNRC6C, TNS1, TNS2, TNS3, TNS4, TOB1, TOB2, TOE1, TOGARAM1, TOLLIP, TOM1, TOM1L1, TOM1L2, TOMM20,
TOMM22, TOMM34, TOMM40, TOMM40L, TOMM5, TOMM6, TOMM7, TOMM70, TOP1, TOP1MT, TOP2A, TOP2B, TOP3A, TOP6BL, TOPBP1, TOPORS, TOR1A, TOR1AIP1, TOR1AIP2, TOR1B, TOR2A, TOR3A, TOR4A, TOX, TOX2,
TOX4, TP53, TP53BP1, TP53BP2, TP53I11, TP53I13, TP53I3, TP53INP1, TP53INP2, TP53RK, TPBG, TPCN1, TPCN2, TPD52, TPD52L1, TPD52L2, TPGS2, TPI1, TPK1, TPM1, TPM2, TPM3, TPM4, TPMT, TPP1,
TPP2, TPPP, TPPP3, TPR, TPRA1, TPRG1, TPRG1L, TPRKB, TPRN, TPSAB1, TPSD1, TPST1, TPST2, TPT1, TPX2, TRA2A, TRA2B, TRABD, TRADD, TRAF1, TRAF2, TRAF3, TRAF3IP2, TRAF3IP3, TRAF4,
TRAF5, TRAF6, TRAF7, TRAFD1, TRAIP, TRAK1, TRAK2, TRAM1, TRAM1L1, TRAM2, TRANK1, TRAP1, TRAPPC1, TRAPPC10, TRAPPC11, TRAPPC12, TRAPPC13, TRAPPC14, TRAPPC2, TRAPPC2L, TRAPPC3, TRAPPC4, TRAPPC5, TRAPPC6A, TRAPPC6B,
TRAPPC8, TRAPPC9, TRDMT1, TREM1, TREM2, TRERF1, TREX1, TRH, TRHDE, TRIAP1, TRIB1, TRIB2, TRIB3, TRIM11, TRIM13, TRIM14, TRIM16L, TRIM17, TRIM2, TRIM21, TRIM22, TRIM23, TRIM24, TRIM25, TRIM27,
TRIM28, TRIM29, TRIM3, TRIM32, TRIM33, TRIM35, TRIM37, TRIM38, TRIM41, TRIM44, TRIM45, TRIM47, TRIM5, TRIM52, TRIM56, TRIM59, TRIM62, TRIM63, TRIM65, TRIM66, TRIM68, TRIM69, TRIM73, TRIM8, TRIM9,
TRIO, TRIOBP, TRIP10, TRIP11, TRIP12, TRIP13, TRIP4, TRIP6, TRIQK, TRIR, TRIT1, TRMO, TRMT1, TRMT10A, TRMT10B, TRMT10C, TRMT11, TRMT112, TRMT13, TRMT1L, TRMT2A, TRMT2B, TRMT44, TRMT5, TRMT6,
TRMT61A, TRMT61B, TRMT9B, TRMU, TRNAU1AP, TRNT1, TRO, TROAP, TRPC1, TRPC4, TRPC4AP, TRPC6, TRPM4, TRPM7, TRPS1, TRPT1, TRPV2, TRRAP, TRUB1, TRUB2, TSC1, TSC2, TSC22D1, TSC22D2, TSC22D3,
TSC22D4, TSEN15, TSEN2, TSEN34, TSEN54, TSFM, TSG101, TSGA10, TSHZ1, TSHZ2, TSHZ3, TSKU, TSLIG1, TSLIG2, TSLIG3A, TSLIG3B, TSLIG3C, TSN, TSNARE1, TSNAX, TSNAXIP1, TSPAN1, TSPAN11, TSPAN12, TSPAN13,
TSPAN14, TSPAN15, TSPAN17, TSPAN18, TSPAN2, TSPAN3, TSPAN31, TSPAN32, TSPAN33, TSPAN4, TSPAN5, TSPAN6, TSPAN7, TSPAN8, TSPAN9, TSPO, TSPOAP1, TSPYL1, TSPYL2, TSPYL4, TSR1, TSR2, TSR3, TSSC4, TSSK3,
TSSK4, TST, TSTD1, TSTD2, TTBK2, TTC1, TTC12, TTC13, TTC14, TTC17, TTC19, TTC21A, TTC21B, TTC22, TTC23, TTC27, TTC28, TTC3, TTC31, TTC32, TTC33, TTC38, TTC39A, TTC39B, TTC39C,
TTC4, TTC5, TTC7A, TTC7B, TTC8, TTC9C, TTF1, TTF2, TTI1, TTI2, TTL, TTLL1, TTLL11, TTLL12, TTLL3, TTLL4, TTLL5, TTLL7, TTN, TTPAL, TTYH1, TTYH2, TTYH3, TUB, TUBA1A,
TUBA1B, TUBA1C, TUBA4A, TUBB2A, TUBB2B, TUBB3, TUBB4B, TUBB6, TUBD1, TUBE1, TUBG1, TUBG2, TUBGCP2, TUBGCP3, TUBGCP4, TUBGCP5, TUBGCP6, TUFM, TUFT1, TULP3, TULP4, TUSC1, TUSC2, TUSC3, TUT4,
TUT7, TWF1, TWF2, TWIST1, TWIST2, TWNK, TWSG1, TXLNA, TXLNB, TXLNG, TXN, TXN2, TXNDC11, TXNDC12, TXNDC15, TXNDC16, TXNDC17, TXNDC5, TXNDC9, TXNIP, TXNL1, TXNL4A, TXNL4B, TXNRD1, TXNRD2,
TXNRD3, TYK2, TYMP, TYMS, TYRO3, TYROBP, TYSND1, TYW1, TYW2, TYW3, TYW5, U2AF1, U2AF1L4, U2AF2, U2SURP, UACA, UAP1, UAP1L1, UBA1, UBA2, UBA3, UBA5, UBA52, UBA6, UBA7,
UBAC1, UBAC2, UBALD1, UBALD2, UBAP1, UBAP2, UBAP2L, UBASH3B, UBB, UBC, UBE2A, UBE2B, UBE2C, UBE2D1, UBE2D2, UBE2D4, UBE2E1, UBE2E2, UBE2E3, UBE2F, UBE2G1, UBE2H, UBE2I, UBE2J1, UBE2J2,
UBE2K, UBE2L3, UBE2L6, UBE2M, UBE2N, UBE2O, UBE2Q1, UBE2Q2, UBE2R2, UBE2S, UBE2T, UBE2V2, UBE2W, UBE2Z, UBE3A, UBE3B, UBE3C, UBE3D, UBE4A, UBE4B, UBFD1, UBIAD1, UBL3, UBL4A, UBL5,
UBL7, UBLCP1, UBN1, UBN2, UBOX5, UBP1, UBQLN1, UBQLN2, UBQLN4, UBR1, UBR2, UBR3, UBR4, UBR5, UBR7, UBTD1, UBTD2, UBTF, UBXN1, UBXN10, UBXN11, UBXN2A, UBXN2B, UBXN4, UBXN6,
UBXN7, UCHL1, UCHL3, UCHL5, UCK1, UCK2, UCKL1, UCP2, UEVLD, UFC1, UFD1, UFL1, UFM1, UFSP2, UGCG, UGDH, UGGT1, UGGT2, UGP2, UGT2B7, UGT8, UHMK1, UHRF2, UIMC1, ULK1,
ULK2, ULK3, ULK4, UMPS, UNC119, UNC119B, UNC13B, UNC13D, UNC45A, UNC50, UNC5B, UNC5C, UNC5CL, UNC93B1, UNG, UNK, UPF1, UPF2, UPF3A, UPF3B, UPK3B, UPP1, UPRT, UQCC1, UQCC2,
UQCC3, UQCC4, UQCC5, UQCC6, UQCR10, UQCR11, UQCRB, UQCRC1, UQCRC2, UQCRFS1, UQCRH, UQCRQ, URB1, URB2, URGCP, URI1, URM1, UROD, UROS, USB1, USE1, USF1, USF2, USF3, USHBP1,
USO1, USP1, USP10, USP11, USP12, USP13, USP14, USP15, USP16, USP18, USP19, USP2, USP20, USP21, USP22, USP24, USP25, USP28, USP3, USP30, USP31, USP32, USP33, USP34, USP35,
USP36, USP37, USP38, USP39, USP4, USP40, USP42, USP43, USP45, USP46, USP47, USP48, USP49, USP5, USP53, USP54, USP6NL, USP7, USP8, USP9X, USPL1, UST, UTP11, UTP14A, UTP14C,
UTP15, UTP18, UTP20, UTP23, UTP25, UTP3, UTP4, UTP6, UTRN, UTS2, UVRAG, UVSSA, UXS1, UXT, VAC14, VAMP1, VAMP2, VAMP3, VAMP4, VAMP5, VAMP7, VAMP8, VANGL1, VANGL2, VAPA,
VAPB, VARS1, VASH1, VASH2, VASN, VASP, VAT1, VAT1L, VAV1, VAV2, VAV3, VBP1, VCAM1, VCAN, VCF1, VCF2, VCL, VCP, VCPIP1, VCPKMT, VDAC1, VDAC2, VDAC3, VDR, VEGFA,
VEGFB, VEGFC, VEGFD, VEZF1, VEZT, VGLL3, VGLL4, VHL, VILL, VIM, VIPAS39, VIPR2, VIRMA, VKORC1, VKORC1L1, VLDLR, VMA12, VMA21, VMA22, VMAC, VMP1, VNN1, VOPP1, VPS13A, VPS13B,
VPS13C, VPS13D, VPS16, VPS18, VPS25, VPS26A, VPS26B, VPS26C, VPS28, VPS29, VPS33A, VPS33B, VPS35, VPS35L, VPS36, VPS37A, VPS37B, VPS37C, VPS37D, VPS39, VPS41, VPS45, VPS4A, VPS4B, VPS50,
VPS51, VPS52, VPS53, VPS54, VPS72, VPS8, VPS9D1, VRK1, VRK2, VRK3, VSIG10, VSIG10L, VSIG2, VSIG4, VSIR, VSTM4, VTA1, VTCN1, VTI1A, VTI1B, VWA1, VWA5A, VWA8, VWC2, VWCE,
VWF, WAC, WAPL, WARS1, WARS2, WAS, WASF1, WASF2, WASF3, WASH4P, WASHC2A, WASHC3, WASHC4, WASHC5, WASL, WBP1, WBP11, WBP1L, WBP2, WBP4, WDCP, WDFY1, WDFY2, WDFY3, WDHD1,
WDPCP, WDR1, WDR11, WDR12, WDR13, WDR17, WDR18, WDR19, WDR20, WDR24, WDR25, WDR26, WDR27, WDR3, WDR31, WDR33, WDR35, WDR36, WDR37, WDR4, WDR41, WDR43, WDR44, WDR45B, WDR46,
WDR47, WDR48, WDR5, WDR53, WDR54, WDR55, WDR59, WDR5B, WDR6, WDR7, WDR70, WDR73, WDR74, WDR75, WDR76, WDR77, WDR81, WDR82, WDR83, WDR83OS, WDR86, WDR89, WDR90, WDR91, WDSUB1,
WDTC1, WEE1, WFDC1, WFDC2, WFS1, WHAMM, WHR1, WHRN, WIF1, WIPF1, WIPF2, WIPF3, WIPI1, WIPI2, WIZ, WLS, WNK1, WNK2, WNT11, WNT2, WNT2B, WNT4, WNT5A, WNT5B, WNT9A,
WRAP53, WRAP73, WRN, WRNIP1, WSB1, WSB2, WSCD2, WT1, WTAP, WTIP, WWC1, WWC2, WWC3, WWOX, WWP1, WWP2, WWTR1, XAB2, XAF1, XBP1, XCL1, XCL2, XIAP, XKR8, XPA,
XPC, XPNPEP1, XPNPEP3, XPO1, XPO4, XPO5, XPO6, XPO7, XPOT, XPR1, XRCC1, XRCC3, XRCC4, XRCC5, XRCC6, XRN1, XRN2, XRRA1, XTBD1, XXYLT1, XYLB, XYLT1, XYLT2, YA011, YAE1,
YAF2, YAP1, YARS1, YARS2, YBEY, YBX1, YBX2, YBX3, YDJC, YEATS2, YEATS4, YES1, YG018, YIF1A, YIF1B, YIPF1, YIPF2, YIPF3, YIPF4, YIPF5, YIPF6, YJU2, YJU2B, YKT6, YLPM1,
YME1L1, YOD1, YPEL1, YPEL2, YPEL3, YPEL4, YPEL5, YRDC, YTHDC1, YTHDC2, YTHDF1, YTHDF2, YWHAB, YWHAE, YWHAG, YWHAH, YWHAQ, YWHAZ, YY1, YY1AP1, YY2, ZACN, ZAP70, ZBED1, ZBED10P,
ZBED11, ZBED3, ZBED4, ZBED5, ZBED8, ZBED8L, ZBTB1, ZBTB10, ZBTB11, ZBTB14, ZBTB16, ZBTB17, ZBTB18, ZBTB2, ZBTB20, ZBTB21, ZBTB22, ZBTB24, ZBTB25, ZBTB26, ZBTB3, ZBTB33, ZBTB34, ZBTB35, ZBTB38,
ZBTB39, ZBTB4, ZBTB40, ZBTB41, ZBTB42, ZBTB43, ZBTB44, ZBTB45, ZBTB46, ZBTB47, ZBTB48, ZBTB49, ZBTB5, ZBTB6, ZBTB7A, ZBTB7B, ZBTB7C, ZBTB8A, ZC2HC1A, ZC2HC1C, ZC3H10, ZC3H11A, ZC3H12A, ZC3H12C, ZC3H13,
ZC3H14, ZC3H15, ZC3H18, ZC3H3, ZC3H4, ZC3H6, ZC3H7A, ZC3H7B, ZC3H8, ZC3HAV1, ZC3HAV1L, ZC3HC1, ZC4H2, ZCCHC10, ZCCHC12, ZCCHC14, ZCCHC17, ZCCHC2, ZCCHC24, ZCCHC3, ZCCHC4, ZCCHC7, ZCCHC8, ZCCHC9, ZCRB1,
ZCWPW1, ZCWPW2, ZDBF2, ZDHHC1, ZDHHC11, ZDHHC11B, ZDHHC12, ZDHHC13, ZDHHC14, ZDHHC15, ZDHHC16, ZDHHC17, ZDHHC18, ZDHHC2, ZDHHC20, ZDHHC21, ZDHHC23, ZDHHC24, ZDHHC3, ZDHHC4, ZDHHC5, ZDHHC6, ZDHHC7, ZDHHC8, ZDHHC9,
ZEB1, ZEB2, ZER1, ZFAND1, ZFAND2A, ZFAND2B, ZFAND3, ZFAND4, ZFAND5, ZFAND6, ZFAT, ZFC3H1, ZFHX3, ZFHX4, ZFP1, ZFP14, ZFP2, ZFP28, ZFP3, ZFP30, ZFP36, ZFP36L1, ZFP36L2, ZFP37, ZFP41,
ZFP62, ZFP64, ZFP69, ZFP69B, ZFP82, ZFP90, ZFPL1, ZFPM2, ZFR, ZFTRAF1, ZFX, ZFYVE1, ZFYVE16, ZFYVE19, ZFYVE21, ZFYVE26, ZFYVE27, ZFYVE28, ZFYVE9, ZGLP1, ZGPAT, ZHX1, ZHX2, ZHX3, ZIK1,
ZKSCAN1, ZKSCAN2, ZKSCAN3, ZKSCAN4, ZKSCAN5, ZKSCAN7, ZKSCAN8, ZMAT1, ZMAT2, ZMAT3, ZMAT5, ZMIZ1, ZMIZ2, ZMPSTE24, ZMYM1, ZMYM2, ZMYM3, ZMYM4, ZMYM5, ZMYND10, ZMYND11, ZMYND12, ZMYND19, ZMYND8, ZNF100,
ZNF101, ZNF106, ZNF107, ZNF112, ZNF117, ZNF12, ZNF121, ZNF124, ZNF132, ZNF133, ZNF134, ZNF135, ZNF136, ZNF138, ZNF14, ZNF140, ZNF141, ZNF142, ZNF143, ZNF146, ZNF148, ZNF155, ZNF16, ZNF160, ZNF169,
ZNF17, ZNF174, ZNF175, ZNF177, ZNF18, ZNF180, ZNF181, ZNF182, ZNF184, ZNF185, ZNF189, ZNF19, ZNF195, ZNF197, ZNF2, ZNF200, ZNF202, ZNF205, ZNF207, ZNF208, ZNF211, ZNF212, ZNF213, ZNF214, ZNF217,
ZNF219, ZNF22, ZNF222, ZNF223, ZNF226, ZNF227, ZNF229, ZNF23, ZNF230, ZNF232, ZNF235, ZNF236, ZNF239, ZNF24, ZNF248, ZNF25, ZNF250, ZNF251, ZNF254, ZNF256, ZNF257, ZNF263, ZNF264, ZNF266, ZNF267,
ZNF268, ZNF273, ZNF274, ZNF275, ZNF276, ZNF277, ZNF28, ZNF280C, ZNF280D, ZNF281, ZNF282, ZNF286A, ZNF287, ZNF292, ZNF3, ZNF30, ZNF300, ZNF302, ZNF304, ZNF317, ZNF318, ZNF319, ZNF32, ZNF320, ZNF322,
ZNF324, ZNF326, ZNF329, ZNF331, ZNF333, ZNF334, ZNF335, ZNF337, ZNF33A, ZNF33B, ZNF34, ZNF343, ZNF345, ZNF346, ZNF347, ZNF35, ZNF354A, ZNF354B, ZNF354C, ZNF358, ZNF362, ZNF366, ZNF37A, ZNF382, ZNF383,
ZNF384, ZNF385A, ZNF385B, ZNF385D, ZNF391, ZNF394, ZNF395, ZNF396, ZNF397, ZNF398, ZNF404, ZNF407, ZNF408, ZNF41, ZNF410, ZNF414, ZNF415, ZNF416, ZNF417, ZNF418, ZNF419, ZNF420, ZNF423, ZNF425, ZNF426,
ZNF428, ZNF429, ZNF43, ZNF430, ZNF431, ZNF433, ZNF436, ZNF438, ZNF439, ZNF44, ZNF440, ZNF441, ZNF442, ZNF443, ZNF444, ZNF445, ZNF446, ZNF449, ZNF45, ZNF451, ZNF454, ZNF461, ZNF462, ZNF467, ZNF468,
ZNF470, ZNF471, ZNF473, ZNF48, ZNF480, ZNF483, ZNF484, ZNF485, ZNF487, ZNF490, ZNF493, ZNF496, ZNF500, ZNF501, ZNF502, ZNF503, ZNF506, ZNF507, ZNF510, ZNF511, ZNF512, ZNF512B, ZNF513, ZNF514, ZNF516,
ZNF517, ZNF518B, ZNF519, ZNF521, ZNF524, ZNF525, ZNF526, ZNF527, ZNF528, ZNF529, ZNF532, ZNF540, ZNF543, ZNF544, ZNF546, ZNF548, ZNF549, ZNF550, ZNF551, ZNF552, ZNF554, ZNF555, ZNF557, ZNF558, ZNF559,
ZNF561, ZNF562, ZNF563, ZNF565, ZNF566, ZNF567, ZNF568, ZNF569, ZNF57, ZNF570, ZNF571, ZNF573, ZNF574, ZNF575, ZNF576, ZNF577, ZNF579, ZNF580, ZNF581, ZNF582, ZNF583, ZNF584, ZNF585A, ZNF585B, ZNF586,
ZNF587, ZNF589, ZNF592, ZNF593, ZNF594, ZNF595, ZNF596, ZNF597, ZNF598, ZNF599, ZNF600, ZNF605, ZNF606, ZNF607, ZNF608, ZNF609, ZNF610, ZNF611, ZNF613, ZNF614, ZNF615, ZNF616, ZNF618, ZNF619, ZNF621,
ZNF622, ZNF623, ZNF624, ZNF626, ZNF627, ZNF629, ZNF630, ZNF638, ZNF639, ZNF641, ZNF644, ZNF646, ZNF649, ZNF652, ZNF653, ZNF654, ZNF655, ZNF658, ZNF660, ZNF662, ZNF664, ZNF665, ZNF667, ZNF668, ZNF669,
ZNF670, ZNF671, ZNF672, ZNF674, ZNF675, ZNF677, ZNF678, ZNF680, ZNF682, ZNF684, ZNF687, ZNF688, ZNF689, ZNF69, ZNF691, ZNF692, ZNF696, ZNF697, ZNF699, ZNF7, ZNF70, ZNF700, ZNF701, ZNF703, ZNF704,
ZNF706, ZNF707, ZNF708, ZNF709, ZNF71, ZNF710, ZNF711, ZNF714, ZNF717, ZNF721, ZNF736, ZNF738, ZNF74, ZNF740, ZNF746, ZNF747, ZNF749, ZNF75A, ZNF75D, ZNF76, ZNF763, ZNF764, ZNF765, ZNF766, ZNF768,
ZNF77, ZNF770, ZNF771, ZNF772, ZNF773, ZNF774, ZNF775, ZNF776, ZNF777, ZNF778, ZNF780A, ZNF780B, ZNF781, ZNF782, ZNF783, ZNF784, ZNF785, ZNF786, ZNF787, ZNF789, ZNF79, ZNF790, ZNF791, ZNF792, ZNF793,
ZNF799, ZNF8, ZNF800, ZNF805, ZNF808, ZNF81, ZNF813, ZNF814, ZNF816, ZNF821, ZNF823, ZNF827, ZNF83, ZNF830, ZNF835, ZNF836, ZNF839, ZNF84, ZNF841, ZNF844, ZNF845, ZNF846, ZNF85, ZNF852, ZNF862,
ZNF875, ZNF879, ZNF880, ZNF891, ZNF90, ZNF91, ZNF92, ZNF93, ZNFX1, ZNG1A, ZNG1B, ZNG1E, ZNG1F, ZNHIT1, ZNHIT2, ZNHIT3, ZNHIT6, ZNRD2, ZNRF1, ZNRF2, ZNRF3, ZP3, ZPR1, ZRANB1, ZRANB2,
ZRANB3, ZRSR2, ZRSR2P1, ZSCAN12, ZSCAN16, ZSCAN18, ZSCAN2, ZSCAN20, ZSCAN21, ZSCAN23, ZSCAN25, ZSCAN29, ZSCAN30, ZSCAN31, ZSCAN32, ZSCAN5A, ZSCAN9, ZSWIM1, ZSWIM4, ZSWIM5, ZSWIM6, ZSWIM7, ZSWIM8, ZUP1, ZW10,
ZWILCH, ZWINT, ZXDA, ZXDB, ZXDC, ZYG11B, ZYX, ZZEF1, ZZZ3

Gene list: Uterus
